Organism: Homo sapiens
Source: Enrichr library Rummagene signatures
Set type: gene sets mined from supplementary tables of open-access papers
Resource: https://rummagene.com/

Labelled down (691):
AASDHPPT, ABCA12, ABCC9, ABCF1, ABL1, ABRACL, ABRAXAS1, ACACA, ACAT2, ACRV1, ACTR8, ADCYAP1, ADGRA1, AEBP2, AFM, AFTPH, AGFG1, AHI1, AIFM1, AKAP10, ALDOB, ANGPTL4, ANKRD33, ANKRD6, ANO6,
ANXA2, ANXA2P2, ANXA4, APBA3, API5, APLN, APPL1, ARC, ARHGDIB, ARID3B, ARPC2, ARRB2, ARSJ, ASAH2, ATF2, ATIC, ATP12A, ATP1B3, ATP6V1A, ATRX, BACE2, BAG1, BAMBI, BAX, BCLAF1,
BDNF, BHLHA9, BIRC6, BLMH, BMP2, BMP6, BRI3, BTBD1, BTBD8, BTF3L4, CACNA1F, CACNG6, CALCA, CALD1, CANX, CAPN7, CARD14, CCDC47, CCND3, CCT3, CD300LG, CD9, CDH4, CDK11A, CDK11B,
CDK5, CDV3, CEP104, CEP170, CFAP57, CFDP1, CGREF1, CHD1, CHEK1, CHGB, CHORDC1, CHST14, CIART, CKLF, CLDN12, CLEC1B, CLNS1A, CLPX, CMSS1, CNEP1R1, CNNM4, CNOT2, CNOT8, COG5, COMMD7,
COPG2, COPRS, CPLX2, CPT1A, CREM, CRISP2, CRYBG3, CSF2, CSN3, CSNK1A1, CSNK1G3, CSTF2, CSTF3, CTNNB1, CTSA, CTSB, CTSZ, CWC27, CYP2R1, CYP2S1, CYP3A43, CYP3A5, CYRIA, CYSTM1, CZIB,
DCAF4, DCAF4L1, DCAF4L2, DDIT3, DDX1, DEK, DERL2, DESI1, DGKZ, DHCR24, DHRS4, DHRS4L1, DHRS4L2, DHRS9, DIO1, DMAC2, DMD, DMRT3, DNAH9, DNAI2, DNAJC1, DNAJC2, DNAJC25, DNAJC25-GNG10, DNAJC8,
DOK3, DOK5, DOP1B, DPH3, DPH3P1, DPM3, DPYSL3, DRAM1, DYNLT1, ECD, ECE2, EDAR, EEF1D, EIF1AD, EIF5, EIPR1, ELAVL4, ELF2, ELN, ELOVL6, ENPP2, ENTPD5, EP400, EPHA10, ERO1A,
ESR2, ETFB, ETFDH, ETHE1, EXOC7, FAF2, FAM135B, FAM167A, FAM229B, FAM25A, FAM25C, FAM25G, FBXO32, FCHO2, FEZ1, FGF2, FICD, FIP1L1, FKBP8, FKBPL, FLT1, FOLR1, FOXF2, FOXQ1, FPR1,
FRMPD2, FRMPD2B, FRRS1, GAA, GAB1, GALNT16, GALNT7, GAPDHS, GAS6, GBE1, GBF1, GCLC, GCNT1, GCOM1, GDI2, GFM1, GGA3, GGCT, GGT7, GMDS, GMPS, GNG12, GNG2, GNG8, GPHB5,
GPM6A, GPR137B, GPR171, GPX1, GRIN2C, GSK3B, GSTA1, GSTA2, GSTA3, GSTA5, GSTM1, GSTM5, GTF2E1, GYPA, GYPB, GYPE, GYS1, H1-4, H2BW1, HABP2, HAS2, HBB, HBD, HCFC2, HDAC9,
HEATR3, HERC4, HIPK1, HJV, HNF4A, HNRNPA2B1, HNRNPAB, HNRNPF, HNRNPH1, HNRNPH3, HOXD9, HPS5, HRAS, HSP90AA1, HSP90AA4P, HSPA4, HSPA4L, HSPA8, HTATSF1, HTR2A, HTR4, HTR7, HYI, ICAM5, IDH3B,
IDH3G, IER3, IFRD1, IFT22, IKZF5, IL11RA, IL25, IL33R, IL6ST, ILRUN, INSYN2A, IPCEF1, IPPK, IRAK3, ISCU, ITGA6, ITGB1, ITGB1BP1, ITPA, ITPRID2, JKAMP, JTB, KCNK7, KCNMB2, KCNN1,
KHDC4, KIF11, KIF5B, KIRREL3, KITLG, KLC4, KLF6, KLHDC10, KLHL20, KLHL5, KLRC2, KLRC4, KRAS, KRT222, LAMB2, LANCL1, LAT2, LAX1, LCMT1, LGALS3, LGALS8, LGALSL, LGR5, LIG3, LIN52,
LMAN2, LMTK3, LONRF3, LRP8, LRRC36, LRRFIP1, LRRFIP2, LRRIQ3, LRTM2, LSM11, LTO1, LYRM7, LYRM9, MAML3, MAP3K3, MAP3K7, MAP4K1, MAPKAP1, MARK3, MBNL3, MCL1, MCPH1, MCUR1, MDFIC, ME2,
MED10, MED26, MED8, METAP2, METTL17, METTL26, METTL5, MFF, MICA, MICB, MIER1, MKNK1, MMAA, MME, MORC1, MRPL45, MRPL47, MRPS25, MRPS30, MRPS9, MSANTD4, MTMR10, MTMR12, MUSK, MX1,
MX2, MYD88, MYZAP, NAA10, NAA30, NAGS, NBEA, NDFIP2, NDRG3, NDUFA12, NDUFAF7, NEK7, NEMP1, NETO1, NKRF, NLRP1, NLRP3, NME1-NME2, NME2, NME2P1, NOAZFP, NOL4L, NOP58, NPC1L1, NQO1,
NR6A1, NRG1, NRM, NRN1, NSUN2, NTAN1, NTHL1, NTRK3, NUBPL, NUCKS1, NUCLEOLIN, NUDCD2, NUDT7, NUMB, NUP43, ODF4, OIT3, OMA1, OPRM1, OR1I1, OR9Q1, OSGEP, P2RY2, PADI6, PAFAH1B1,
PAK1IP1, PAK4, PALM3, PANK1, PANK3, PAPOLA, PARD3B, PCBD2, PCDH1, PCDH11X, PCDH11Y, PCDHGC4, PCLO, PDCD2, PDE6B, PDLIM1, PDLIM7, PDSS1, PEBP1, PEF1, PGAM1, PGAM4, PGM2L1, PHF3, PHLDB2,
PHRF1, PIBF1, PICALM, PKN2, PLEKHA3, PLEKHG4, PLEKHO1, PLXDC2, PMPCB, PNCK, PNMA2, PNN, PNPLA8, POC1A, POLL, POLR2H, POLR2M, POLRMT, PON2, POP4, PPFIA2, PPP3CA, PRDX2, PRKD3, PRM1,
PRMT1, PROM2, PRR23A, PRR23B, PRR23C, PRR7, PRSS21, PSMA8, PSMB5, PSMD11, PSMD13, PSMD9, PSPC1, PTAR1, PTCD3, PTCH1, PTPA, PTPRN, PYROXD2, QDPR, QKI, R3HDM2, RAB31, RAB37, RAB3D,
RABGGTA, RAPGEF4, RASSF8, RAVER1, RBBP9, RBFOX1, RBM4B, REEP1, REEP5, REPIN1, RFX3, RNF115, RNF146, RNF217, RPL24, RPRD2, RPS6KB1, RRM2, RSRC2, RSU1, RYBP, SAP30L, SATB1, SBDS, SBSN,
SCHIP1, SCX, SDHB, SEC11C, SEC22B, SELENOP, SEPTIN11, SEPTIN12, SERP1, SERPINB6, SERPINB7, SETD3, SH2D7, SH3BP2, SIL1, SIRPA, SIRT1, SLAMF1, SLC11A2, SLC13A1, SLC16A3, SLC1A3, SLC22A23, SLC22A3, SLC25A12,
SLC25A14, SLC25A25, SLC27A1, SLC27A5, SLC31A1, SLC33A1, SLC6A20, SLFN14, SMAD5, SMCHD1, SMYD2, SNX13, SOST, SP4, SPG21, SPINK1, SPRYD7, SPTSSA, SQLE, SRSF11, SS18, SSBP1, SSR1, SSR3, STAG1,
STAG2, STAM, STAMBPL1, STPG2, STT3B, STX16, STX3, STX4, STXBP6, SULT1A1, SULT1A2, SULT1A3, SULT1A4, SULT1C2, SUV39H2, SYDE2, SYF2, SYNGR1, SYT7, TACO1, TAF9B, TALDO1, TAS2R60, TBC1D23, TBCK,
TC2N, TCEA1, TDRD3, THEMIS2, TIMP4, TIPARP, TLCD1, TM2D2, TM2D3, TM7SF2, TM9SF2, TMCO1, TMEM106B, TMEM11, TMEM160, TMEM167B, TMEM179, TMEM268, TMEM44, TMEM45A, TMEM47, TMEM72, TMPPE, TNNT2, TNPO2,
TONSL, TPD52L2, TPGS2, TPM1, TPO, TRA2A, TRAK1, TRIM16, TRIM16L, TRIM58, TRMT2B, TRMT6, TSC22D1, TSTD1, TTC27, TTC8, TTLL10, TTYH2, U2AF1, UBE2A, UBE2D2, UBE2E2, UBE4B, UBFD1, UBL3,
UBP1, UBXN2B, UCK1, UCKL1, UFC1, UPRT, UQCRC2, USP3, USP53, VAMP8, VAT1L, VCAN, VIPR2, VN1R2, VN1R3, VPS28, VPS4B, VSIG2, WDR11, WDR3, WDR37, WDR43, WDR45, WTAP, XRN2,
YPEL1, YTHDF1, YTHDF2, YWHAZ, ZCCHC13, ZFP90, ZMAT2, ZMYM3, ZNF146, ZNF280D, ZNF473, ZNF557, ZNF558, ZNF622, ZNF880, ZRANB3

Gene list: PMC4114100-1750-9378-9-23-S2.xls-H77 Vs Control down-Unnamed 15
Study: PMC4114100
